HYCANTHONE
Homo sapiens, Probes & Drugs

Targets (28):
- ABCB1 (ATP binding cassette subfamily B member 1): inhibitor
- ABCB11 (ATP binding cassette subfamily B member 11): biochemical pActivity 4.53
- ADRA1A (adrenoceptor alpha 1A): cellular pActivity 5.85
- ADRA2A (adrenoceptor alpha 2A): biochemical pActivity 5.76
- APEX1 (apurinic/apyrimidinic endodeoxyribonuclease 1): biochemical pActivity 7.1
- CHRM1 (cholinergic receptor muscarinic 1): cellular pActivity 4.75
- CHRM2 (cholinergic receptor muscarinic 2): biochemical pActivity 5.35
- CYP1A2 (cytochrome P450 family 1 subfamily A member 2): biochemical pActivity 6.9
- CYP2D6 (cytochrome P450 family 2 subfamily D member 6 (gene/pseudogene)): biochemical pActivity 5.3
- CYP3A4 (cytochrome P450 family 3 subfamily A member 4): biochemical pActivity 5.0
- DRD3 (dopamine receptor D3): biochemical pActivity 4.71
- HIF1A (hypoxia inducible factor 1 subunit alpha): biochemical pActivity 5.3
- HRH3 (histamine receptor H3): biochemical pActivity 5.67
- HTR1A (5-hydroxytryptamine receptor 1A): biochemical pActivity 5.14
- HTT (huntingtin): biochemical pActivity 4.95
- KCNH2 (potassium voltage-gated channel subfamily H member 2): biochemical pActivity 5.44
- KMT2A (lysine methyltransferase 2A): biochemical pActivity 4.5
- LMNA (lamin A/C): biochemical pActivity 6.5
- MAPT (microtubule associated protein tau): biochemical pActivity 4.55
- OPRM1 (opioid receptor mu 1): biochemical pActivity 4.64
- POLB (DNA polymerase beta): biochemical pActivity 4.8
- RAD52 (RAD52 DNA repair protein): biochemical pActivity 5.03
- SLC6A2 (solute carrier family 6 member 2): biochemical pActivity 4.92
- SLC6A3 (solute carrier family 6 member 3): biochemical pActivity 4.9
- SLC6A4 (solute carrier family 6 member 4): biochemical pActivity 4.8
- STAT6 (signal transducer and activator of transcription 6): biochemical pActivity 4.5
- TBXA2R (thromboxane A2 receptor): cellular pActivity 4.64
- TP53 (tumor protein p53): biochemical pActivity 4.9
